# GO0060770 negative regulation of epithelial cell proliferation involved in prostate gland development

Organism: Rattus norvegicus
Source: miEAA, miRWalk GO mature

microRNAs (2):
- rno-miR-221-3p
- rno-miR-222-3p
